DNA topoisomerase type I (single strand cut, ATP-independent) activity
Schizosaccharomyces pombe, Gene Ontology annotations

Catalysis of a DNA topological transformation by transiently cleaving one DNA strand at a time to allow passage of another strand; changes the linking number by +1 per catalytic cycle.

Identifier: GO:0003917
Synonyms: type I DNA topoisomerase activity; type I topoisomerase activity
Parent terms: is a DNA topoisomerase activity
Aspect: molecular function
Evidence codes: IBA biological aspect of ancestor; IDA direct assay; IEA electronic annotation; IMP mutant phenotype; NAS non-traceable author statement

Genes annotated directly (2):
- top3 (DNA topoisomerase III): enables, IEA; IBA
- top1 (DNA topoisomerase I): enables, IDA PMID:2827111; IMP PMID:6090122; IEA; IBA

Complexes and other annotated entities (1):
- RecQ helicase-Topo III complex: enables, NAS PMID:15702347
